# SAP30L

Organism: Homo sapiens
Source: miEAA, NPInter precursor

microRNAs (2):
- hsa-mir-222
- hsa-mir-421
